glycerophospholipid catabolic process
Homo sapiens, Harmonizome dataset GO Biological Process Annotations 2025

The chemical reactions and pathways resulting in the breakdown of glycerophospholipids, any derivative of glycerophosphate that contains at least one O-acyl, O-alkyl, or O-alkenyl group attached to the glycerol residue. (Gene Ontology, GO_0046475)

Link: http://amigo.geneontology.org/amigo/term/GO:0046475
Set type: biological process
Association: gene-biological process associations from curated gene annotations
Measurement: association by literature curation

Genes (28):
ABHD12, ABHD12B, ABHD16A, ABHD16B, ENPP2, ENPP6, GDE1, GDPD1, GDPD3, GPCPD1, INPP5F, LIPC, PLA2G10, PLA2G15, PLA2G4A, PLA2G4B, PLA2G4C, PLA2G4D, PLA2G4E, PLA2G4F, PLA2G5, PLA2G6, PLA2G7, PNLIPRP2, PNPLA6,
PNPLA8, PRDX5, SMPD4
